# Alanine and aspartate metabolism

Organism: Homo sapiens
Source: Harmonizome dataset WikiPathways Pathways 2024
Set type: pathway
Association: protein-pathway associations from curated pathways
Measurement: association by literature curation

Genes (12):
GOT2 DARS1 GAD2 ABAT GAD1 AGXT ASPA PC GOT1 ASL GPT ASS1

Link: https://www.wikipathways.org/pathways/WP106.html
